Compounds and their targets, Probes & Drugs
Organism: Homo sapiens

BPR1M97: OPRM1 (cellular pActivity 8.0); OPRK1 (cellular pActivity 6.36); OPRL1 (cellular pActivity 9.77)
PD064246: OPRM1 (cellular pActivity 8.02)
MCL-434: OPRM1 (cellular pActivity 8.06); OPRD1 (cellular pActivity 7.38); OPRK1 (cellular pActivity 8.14)
MCL-433: OPRM1 (cellular pActivity 8.07); OPRD1 (cellular pActivity 7.28); OPRK1 (cellular pActivity 8.01)
PD093299: OPRM1 (cellular pActivity 8.5); OPRD1 (cellular pActivity 7.41); OPRK1 (cellular pActivity 8.68)
MCL-444: OPRM1 (cellular pActivity 8.66); OPRD1 (cellular pActivity 8.57); OPRK1 (cellular pActivity 9.41)
PD179379: OPRM1 (cellular pActivity 8.77); OPRD1 (cellular pActivity 7.41); OPRK1 (cellular pActivity 8.82)
MCL-428: OPRM1 (cellular pActivity 8.89); OPRK1 (cellular pActivity 9.48); OPRD1 (cellular pActivity 8.41)
EG-1-203: OPRM1 (cellular pActivity 9.02)
PD093301: OPRM1 (cellular pActivity 9.12); OPRD1 (cellular pActivity 8.62); OPRK1 (cellular pActivity 7.91)
MCL-429: OPRM1 (cellular pActivity 9.36); OPRD1 (cellular pActivity 8.8); OPRK1 (cellular pActivity 9.88)
PD090872: OPRM1 (cellular pActivity 9.55); OPRK1 (cellular pActivity 8.36); OPRD1 (cellular pActivity 8.92)
PD138194: OPRM1 (covalent)
PD138196: OPRM1 (covalent)
PD138198: OPRM1 (covalent)
PD138200: OPRM1 (covalent)
PD138192: OPRM1 (covalent; biochemical pActivity 6.62)
PD135902: OPRM1 (covalent; biochemical pActivity 8.38); OPRK1 (biochemical pActivity 7.36); OPRD1 (biochemical pActivity 7.72)
PD135908: OPRM1 (covalent; biochemical pActivity 8.46); OPRK1 (biochemical pActivity 7.77); OPRD1 (biochemical pActivity 7.92)
PD135910: OPRM1 (covalent; biochemical pActivity 8.54); OPRD1 (biochemical pActivity 7.92); OPRK1 (biochemical pActivity 7.77)
PD136564: OPRM1 (covalent; biochemical pActivity 9.62); OPRK1 (biochemical pActivity 9.3)
β-FNA: OPRM1 (inhibitor, antagonist; covalent; biochemical pActivity 9.5; cellular pActivity 9.39); OPRD1 (antagonist; biochemical pActivity 7.9; cellular pActivity 7.56); OPRK1 (biochemical pActivity 8.04)
ORP-101: OPRM1 (inhibitor, partial agonist; drug target); OPRK1 (inhibitor, antagonist; drug target)
SAMERIDINE: OPRM1 (modulator; biochemical pActivity 7.66)
BMS-986124: OPRM1 (neutral; biochemical pActivity 5.7)
BMS-986123: OPRM1 (neutral; biochemical pActivity 6.0)
BU10038: OPRM1 (partial agonist; biochemical pActivity 9.07); OPRL1 (partial agonist; biochemical pActivity 7.83)
NALTALIMIDE: OPRM1 (partial agonist; drug target)
D-Ala-D-Ala: OR51E2 (cellular pActivity 4.85)
AFMK: OR51E2 (cellular pActivity 4.92)
Kojibiose: OR51E2 (cellular pActivity 6.0)
Hydroxypyruvic acid: OR51E2 (cellular pActivity 6.38); NANA (inhibitor; covalent); MDLA (inhibitor; covalent)
Pyrrolidone: OR51E2 (cellular pActivity 8.72)
PHENYLACETIC ACID: ORA1 (biochemical pActivity 4.52); AKR1B1 (biochemical pActivity 4.02)
PD124018: ORA1 (biochemical pActivity 4.78)
PD158271: ORA1 (biochemical pActivity 4.78); AKR1B1 (biochemical pActivity 4.47)
CM4620: ORAI1 (biochemical pActivity 6.92); STIM1 (biochemical pActivity 6.92); ORAI2 (inhibitor; biochemical pActivity 6.05)
PD086514: ORAI1 (blocker)
PD086516: ORAI1 (blocker)
JPIII: ORAI1 (blocker)
